# midbrain hindbrain boundary neural tube

Organism: Danio rerio
Source: FishEnrichr library Anatomy GeneRIF
Set type: genes linked to the term through PubMed papers that mention both

Genes (15):
sox21a, pbx4, gsk3ba, plxnb2b, lgr4, pbx2, mir9-7, gbx1, wnt8a, lgr6, gli1, pax2a, tshz1, brd2a, plxnb2a.1
